Organism: Homo sapiens
Source: Harmonizome dataset GO Biological Process Annotations
Set type: biological process
Association: gene-biological process associations from curated gene annotations
Measurement: association by literature curation

Genes (9):
NR3C1, REST, GAL, STUB1, ATP1A1, BMP2, DKK3, WNT4, BMP5

Gene set: regulation of glucocorticoid metabolic process
Any process that modulates the frequency, rate or extent of the chemical reactions and pathways involving glucocorticoids. (Gene Ontology, GO_0031943)
Link: http://amigo.geneontology.org/amigo/term/GO:0031943
